Organism: Homo sapiens
Source: Harmonizome dataset Reactome Pathways 2014
Set type: pathway

Genes (87):
- AASDHPPT (aminoadipate-semialdehyde dehydrogenase-phosphopantetheinyl transferase)
- ABCC1 (ATP binding cassette subfamily C member 1 (ABCC1 blood group))
- ABCD4 (ATP binding cassette subfamily D member 4)
- ACACA (acetyl-CoA carboxylase alpha)
- ACACB (acetyl-CoA carboxylase beta)
- ACP5 (acid phosphatase 5, tartrate resistant)
- AMN (amnion associated transmembrane protein)
- AOX1 (aldehyde oxidase 1)
- BTD (biotinidase)
- CBLIF (cobalamin binding intrinsic factor)
- CD320 (CD320 molecule)
- COASY (Coenzyme A synthase)
- CTRB1 (chymotrypsinogen B1)
- CTRB2 (chymotrypsinogen B2)
- CUBN (cubilin)
- CYB5A (cytochrome b5 type A)
- CYB5R3 (cytochrome b5 reductase 3)
- CYP8B1 (cytochrome P450 family 8 subfamily B member 1)
- DHFR (dihydrofolate reductase)
- DHFR2 (dihydrofolate reductase 2)
- ENPP1 (ectonucleotide pyrophosphatase/phosphodiesterase 1)
- FASN (fatty acid synthase)
- FLAD1 (flavin adenine dinucleotide synthetase 1)
- FPGS (folylpolyglutamate synthase)
- GPHN (gephyrin)
- GSTO1 (glutathione S-transferase omega 1)
- GSTO2 (glutathione S-transferase omega 2)
- HLCS (holocarboxylase synthetase)
- LMBRD1 (LMBR1 domain containing 1)
- MCCC1 (methylcrotonyl-CoA carboxylase subunit 1)
- MCCC2 (methylcrotonyl-CoA carboxylase subunit 2)
- MMAA (metabolism of cobalamin associated A)
- MMAB (metabolism of cobalamin associated B)
- MMACHC (metabolism of cobalamin associated C)
- MMADHC (metabolism of cobalamin associated D)
- MMUT (methylmalonyl-CoA mutase)
- MOCOS (molybdenum cofactor sulfurase)
- MOCS1 (molybdenum cofactor synthesis 1)
- MOCS2 (molybdenum cofactor synthesis 2)
- MOCS3 (molybdenum cofactor synthesis 3)
- MTHFD1 (methylenetetrahydrofolate dehydrogenase, cyclohydrolase and formyltetrahydrofolate synthetase 1)
- MTHFR (methylenetetrahydrofolate reductase)
- MTR (5-methyltetrahydrofolate-homocysteine methyltransferase)
- MTRR (5-methyltetrahydrofolate-homocysteine methyltransferase reductase)
- NADK (NAD kinase)
- NADSYN1 (NAD synthetase 1)
- NAMPT (nicotinamide phosphoribosyltransferase)
- NAPRT (nicotinate phosphoribosyltransferase)
- NFS1 (NFS1 cysteine desulfurase)
- NMNAT1 (nicotinamide nucleotide adenylyltransferase 1)
- NMNAT2 (nicotinamide nucleotide adenylyltransferase 2)
- NMNAT3 (nicotinamide nucleotide adenylyltransferase 3)
- PANK1 (pantothenate kinase 1)
- PANK2 (pantothenate kinase 2)
- PANK3 (pantothenate kinase 3)
- PANK4 (pantothenate kinase 4 (inactive))
- PC (pyruvate carboxylase)
- PCCA (propionyl-CoA carboxylase subunit alpha)
- PCCB (propionyl-CoA carboxylase subunit beta)
- PDXK (pyridoxal kinase)
- PDZD11 (PDZ domain containing 11)
- PNPO (pyridoxamine 5'-phosphate oxidase)
- PPCDC (phosphopantothenoylcysteine decarboxylase)
- PPCS (phosphopantothenoylcysteine synthetase)
- PRSS1 (serine protease 1)
- PRSS3 (serine protease 3)
- PTGIS (prostaglandin I2 synthase)
- PTGS2 (prostaglandin-endoperoxide synthase 2)
- QPRT (quinolinate phosphoribosyltransferase)
- RFK (riboflavin kinase)
- SHMT1 (serine hydroxymethyltransferase 1)
- SLC19A1 (solute carrier family 19 member 1)
- SLC19A2 (solute carrier family 19 member 2)
- SLC19A3 (solute carrier family 19 member 3)
- SLC23A1 (solute carrier family 23 member 1)
- SLC23A2 (solute carrier family 23 member 2)
- SLC25A16 (solute carrier family 25 member 16)
- SLC25A32 (solute carrier family 25 member 32)
- SLC2A1 (solute carrier family 2 member 1)
- SLC2A3 (solute carrier family 2 member 3)
- SLC46A1 (solute carrier family 46 member 1)
- SLC52A3 (solute carrier family 52 member 3)
- SLC5A6 (solute carrier family 5 member 6)
- TCN1 (transcobalamin 1)
- TCN2 (transcobalamin 2)
- THTPA (thiamine triphosphatase)
- TPK1 (thiamin pyrophosphokinase 1)

Gene list: Defective AMN causes hereditary megaloblastic anemia 1
Link: http://www.reactome.org/PathwayBrowser/#/R-HSA-3359462
